Organism: Xenopus tropicalis
Source: Gene Ontology annotations
Aspect: molecular function
Evidence codes: IBA biological aspect of ancestor; IEA electronic annotation; ISS sequence or structural similarity

Genes annotated directly (3):
- agmo (alkylglycerol monooxygenase): enables, ISS
- fbxl5 (F-box and leucine-rich repeat protein 5): enables, ISS
- kdm7a (lysine (K)-specific demethylase 7A): enables, ISS

Genes annotated directly: enables, IEA (182):
cyp1a1, LOC100495518, cyp2a6.12, cdo1, MGC69353, LOC105947503, cyp27c1, cyp2k1.8, cyp2a13l, p4ha2, ogfod1, ogfod3, XB5761350, cyp2h2, th2, cyp20a1, cyp2c8, LOC100496875, p4ha1, LOC101734514, hba-l3, LOC101731511, cyp24a1, cyp2a6.3, cyp4f2,
plod1, cyp2c37, cyp2c8l, cyp21a2, cyp2k1.4, tph2, alox5, cyp2u1, hba2, ppef2, cyp4v2.2, cyp2a6.11, cyp46a1.4, XB5919979, cyp2c19, cyp2a6.6, aox1, LOC100496967, adi1l, p3h1, LOC100497425, iscu, cyp46a1.2, cyp2g1l, cyp2k1.5,
cyp27a1.3, LOC116410450, cyp2w1, cyp2k1.2, cyp2k1.3, plod2, cyp27a1, LOC100497899, xdh, LOC105945483, cyp2a6.10, p3h2, LOC105945914, cyp2a6, cyp2g1, cyp7a1, cyp3a5, cyp4f22, aox3, riox2, cyp2k6.3, cyp2k4, LOC101733740, XB5880541, cyp2a6.4,
alox12b, cyp2a6.5, egln3, cyp2f1, ogfod2, MGC69416, cyp2r1, hba-l5, LOC100492280, cyp2k1.7, cyp2k1.6, aox2, cyp2a6.8, tbxas1, cyp8b1.2, hba4, fa2h, XB1001094, hba-l4, faxdc2, cyp2f1l, cyp19a1, cyp2a6.7, cygb, cyp4b1.4,
th, plod3, cyp2h2.2, cyp2k6, cyp51a1, cyp39a1, ptgis, p3h3, LOC100494106, XB5769266, tph1, cyp1c1, cyp2c8.2, dop1a, cyp17a1, LOC100487054, msmo1, riox1, cyp46a1.6, cyp46a1, cyp2b6, cyp26a1, XB5798854, cyp4v2, cyp8b1,
cyp4b1.6, cyp26c1, ppef1, sc5d, tmlhe, LOC101734646, cyp2a6.2, cyp2k6.2, cyp7b1, gby, egln1, cyp2k6.4, haao, LOC100495359, cyp2w1l, cyp2j2, cyp3a4.2, cyp27a1.2, LOC100487846, p4htm, alox15b, cyp4b1.2, hba3, cyp2ac1, ch25h,
cyp1b1, cyp2d6, pah, p4ha3, LOC100494678, miox, cyp2e1.2, cyp4b1.5, LOC100497262, cyp27b1, egln2, LOC100490216, MGC108322, cyp1d1, cyp2f1.2, adi1, cyp2a6.13, cyp3a4, cyp11b1, cyp4b1.3, nfu1, cyp26b1, cyp2j6l, cyp46a1.3, cyp11a1,
cyp4b1, cyp2a6.9, cyp2k4.2, cyp2j6, XB5848842, LOC100491773, bbox1

Genes annotated directly: enables, IBA (4):
- isca2 (iron-sulfur cluster assembly 2)
- abce1 (ATP binding cassette subfamily E member 1)
- dph3 (diphthamide biosynthesis 3)
- scd (stearoyl-CoA desaturase (delta-9-desaturase))

Further genes annotated to more specific terms (9):
- acp5 (acid phosphatase 5, tartrate resistant)
- alkbh1 (alkB homolog 1, histone H2A dioxygenase)
- alkbh2 (alkB homolog 2, alpha-ketoglutarate-dependent dioxygenase)
- fth1 (ferritin, heavy polypeptide 1, gene 1)
- fthi (ferritin heavy chain 1)
- fxn (frataxin)
- MGC75752 (uncharacterized protein MGC75752)
- MGC76132 (Ferritin, lower subunit (Ferritin L))
- MGC79725 (MGC79725 protein)

GO term: iron ion binding
Binding to an iron (Fe) ion.
Identifier: GO:0005506
Synonyms: iron binding
Parent terms: is a transition metal ion binding
Child terms with annotated genes: ferrous iron binding (15); ferric iron binding (7)
